# hypopituitarism

Organism: Mus musculus
Source: Rat Genome Database disease ontology annotations
Evidence codes: IAGP association of genotype and phenotype; IMP mutant phenotype; ISO sequence orthology

A pituitary gland disease characterized by the decreased secretion of one or more of the eight hormones normally produced by the pituitary gland.

Genes annotated directly (23):
- Cpt2 (carnitine palmitoyltransferase 2): ISO from ClinVar PMID:25741868
- Cyp17a1 (cytochrome P450, family 17, subfamily a, polypeptide 1): ISO from CTD PMID:12970278
- Cyp19a1 (cytochrome P450, family 19, subfamily a, polypeptide 1): ISO from CTD PMID:12970278
- Eif2s3x (eukaryotic translation initiation factor 2, subunit 3, structural gene X-linked): ISO from ClinVar PMID:25741868
- Foxa2 (forkhead box A2): ISO from ClinVar PMID:25741868
- Gli3 (GLI-Kruppel family member GLI3): ISO from ClinVar
- Gnai2 (G protein subunit alpha i2): ISO from ClinVar PMID:35101336
- Gnrhr (gonadotropin releasing hormone receptor): ISO from ClinVar PMID:10022417
- Hesx1 (homeobox gene expressed in ES cells): IAGP from MouseDO; ISO from ClinVar PMID:11748154
- Kcnq1 (potassium voltage-gated channel, subfamily Q, member 1): ISO from ClinVar PMID:25741868
- Lhx3 (LIM homeobox protein 3): IAGP from MouseDO
- Magel2 (MAGE family member L2): ISO from ClinVar PMID:25473036
- Mthfr (methylenetetrahydrofolate reductase): ISO PMID:21107737
- Pou1f1 (POU domain, class 1, transcription factor 1): ISO from ClinVar PMID:15928241
- Prl (prolactin): ISO from CTD PMID:1304515
- Prop1 (paired like homeodomain factor 1): IAGP from MouseDO; ISO from ClinVar PMID:10599689; ISO PMID:9768691
- Robo1 (roundabout guidance receptor 1): ISO from ClinVar PMID:25741868
- Ryr1 (ryanodine receptor 1, skeletal muscle): ISO from ClinVar PMID:25741868
- Sh3bp2 (SH3-domain binding protein 2): ISO from ClinVar PMID:28492532
- Smpd3 (sphingomyelin phosphodiesterase 3, neutral): IAGP from MouseDO
- Sox3 (SRY (sex determining region Y)-box 3): IMP PMID:14981518
- Tbc1d32 (TBC1 domain family, member 32): ISO from ClinVar PMID:20159594
- Tubb2b (tubulin, beta 2B class IIB): ISO from ClinVar PMID:18414213

Further genes annotated to more specific terms (32):
Tbx19 Ghsr Pomt2 Zfp711 Tmem67 Tg Pkd2 Ube2a Ghrhr Gh Lhx4 Hid1 Cep290 Ptpn11 Igfals Iars2 Msh6 Rnpc3 Cyfip1 Btk Ep300 Spag17 Larp7 Hpca Ghr
Ghrh Ctnnb1 Brca2 Otx2 Lama1 Dna2 Gli2

Identifier: DOID:9406
Synonyms: adenohypophyseal hyposecretion; anterior pituitary hyposecretion syndrome; pituitary hormone deficiency; pituitary hypofunction; pituitary insufficiency
Parent terms: is a pituitary gland disease
Child terms with annotated genes: isolated growth hormone deficiency (20); developmental and epileptic encephalopathy 105 (1); adrenocorticotropic hormone deficiency (2); Culler-Jones syndrome (1); holoprosencephaly 9 (5); Schaaf-Yang syndrome (2); RHYNS Syndrome (1); combined pituitary hormone deficiency (15)
